Phenotype: abnormal atrioventricular valve development
Species: Mus musculus
Database: Mouse Genome Informatics, Mammalian Phenotype annotations of single-gene genotypes
Description: anomaly in the progression of an atrioventricular valve over time, from its formation to the mature structure
Identifier: MP:0031550
Synonyms: abnormal AV valve development
Parent terms: is a abnormal atrioventricular valve morphology; is a abnormal heart valve development
Child terms with annotated genes: abnormal mitral valve development (1); abnormal tricuspid valve development (2)

Genes whose perturbation gives this phenotype (3):
- Erbb3 (erb-b2 receptor tyrosine kinase 3): Erbb3<tm1Gne>/Erbb3<tm1Gne> PMID:9362461
- Hbegf (heparin-binding EGF-like growth factor): Hbegf<tm1Dcl>/Hbegf<tm1Dcl> PMID:12773386
- Myh10 (myosin, heavy polypeptide 10, non-muscle): Myh10<tm3.1Rsad>/Myh10<tm3.1Rsad> PMID:24825879; Myh10<tm2Rsad>/Myh10<tm2Rsad> PMID:24825879

Further genes annotated to more specific terms (2):
- Nfatc1 (nuclear factor of activated T cells, cytoplasmic, calcineurin dependent 1)
- Igf2r (insulin-like growth factor 2 receptor)
